# COPII-coated ER to Golgi transport vesicle

Organism: Schizosaccharomyces pombe
Source: Gene Ontology annotations
Aspect: cellular component
Evidence codes: IBA biological aspect of ancestor; IC inferred by curator; IEA electronic annotation; ISO sequence orthology

A vesicle with a coat formed of the COPII coat complex proteins. The COPII coat complex is formed by the Sec23p/Sec24p and the Sec13p/Sec31p heterodimers. COPII-associated vesicles transport proteins from the rough endoplasmic reticulum to the Golgi apparatus (anterograde transport).

Genes annotated directly (5):
- erv29 (cargo receptor protein): is active in, ISO
- erv46 (COPII-coated vesicle-associated protein Erv46): is active in, IBA | located in, IEA
- hrf1 (COPII-coated vesicle-associated protein Hrf1): is active in, IBA | located in, IEA
- SPOM_SPCC613.03 (calcium ion binding protein): is active in, IC
- yip3 (Rab GTPase-binding protein): is active in, ISO

Genes annotated directly: is active in, IBA (11):
- cor1 (cornichon family protein)
- emp24 (COPII-coated vesicle-associated protein Emp24)
- emp46 (lectin family glycoprotein receptor)
- erp2 (COPII-coated vesicle-associated protein Erp2/3/4)
- erp5 (COPII-coated vesicle-associated protein Erp5/Erp6)
- erv14 (cornichon family protein Erv14)
- erv25 (COPII-coated vesicle-associated protein Erv25)
- erv41 (COPII-coated vesicle-associated protein Erv41)
- got1 (transport protein Got1)
- SPOM_SPCC126.08C (lectin family glycoprotein receptor)
- svp26 (protein SVP26)

Further genes annotated to more specific terms (15):
sar1, sfb3, sec22, sec231, sec31, sec71, uso1, sec24, sec2302, vti1, bos1, vma21, sec13, sec72, sec16

Identifier: GO:0030134
Synonyms: COPII-associated ER to Golgi transport vesicle; COPII-associated vesicle; COPII-coated vesicle
Parent terms: is a coated vesicle
Child terms with annotated genes: ER to Golgi transport vesicle membrane (15)
